Left Atrial Isomerism
Homo sapiens, DisGeNET, all sources

UMLS: C3178807
Class: Congenital Abnormality

Score 0.3 or more (5):
ACVR2B GDF1 CRIPTO LEFTY2 MMP21

Score 0.1 to 0.3 (1):
- CFC1 (cryptic, EGF-CFC family member 1)
